MP_ABNORMAL_COCHLEAR_IHC_EFFERENT_INNERVATION_PATTERN
Mus musculus, MSigDB 2026.2.Mm, Mammalian Phenotype Ontology

any changes in the morphology of the normally dense plexus of efferent terminals that contact radial fibers of the spiral ganglion below cochlear IHCs or of the sparser plexus of terminals positioned around IHC somata; normally, lateral olivocochlear neurons, which are found in and/or around the lateral superior olive, project mainly to the ipsilateral cochlea and terminate mostly on dendritic fibers below IHCs

Exact source: MP:0004633

Members (7):
Chrna10, Chrna9, Cacna1d, Slitrk6, Slc17a8, Psap, Pax8
